Gene class: Glyoxylate bypass
Species: Homo sapiens
Database: Human Protein Atlas

Genes (2):
- IDH1 (isocitrate dehydrogenase (NADP(+)) 1)
- IDH2 (isocitrate dehydrogenase (NADP(+)) 2)
